# endoplasmic reticulum protein-containing complex

Organism: Canis lupus familiaris
Source: Gene Ontology annotations
Aspect: cellular component
Evidence codes: IEA electronic annotation

A protein complex that is part of an endoplasmic reticulum.

Genes annotated directly (1):
- VCP (valosin containing protein): part of, IEA

Further genes annotated to more specific terms (109):
PDIA3, PLN, LOC119872320, CALR, KRTCAP2, RINT1, EMC10, LOC119868947, B2M, PIGK, LOC100684247, FAM8A1, ERN2, A0A8I3PYH6, RNF125, EXT1, HM13, SEC61A2, EMC9, PIGS, HYOU1, LOC100684456, OST4, EMC3, UBE2J1,
MAP3K5, UGT3A2, GPAA1, POMT2, MMGT1, RNF139, PIGM, A0A8I3MG14, TUSC3, HAS3, HAS2, INSIG2, CAMLG, NPLOC4, HSPA5, AMFR, GET3, OS9, INSIG1, DNAJC10, ARL6IP1, SEC61A1, AFG2B, POMT1, DPM2,
FAF2, SEC61G, PRKCSH, ZW10, TAP2, TRAF2, NBAS, HERPUD1, SELENOS, DDOST, EMC6, GET1, PIGU, PIGQ, P4HA1, LOC481017, P4HA3, SRPRA, PIGT, EMC8, SEC61B, RYR2, FAF1, PIGC, SPCS3,
LOC100683242, SDF2L1, EMC4, EMC2, SEC11A, ERN1, UFD1, GANAB, OSTC, RYR1, A0A8I3RS29, TREX1, ALG14, MZB1, SRPRB, P4HB, SPCS1, TAPBPL, EMC1, SEC63, SEC11C, TMEM258, LOC119881676, PIGH, STT3B,
ERLEC1, DAD1, SPCS2, TAPBP, EMC7, MAGT1, RPN2, STT3A, RPN1

Identifier: GO:0140534
Parent terms: is a protein-containing complex; part of endoplasmic reticulum
Child terms with annotated genes: glycosylphosphatidylinositol-N-acetylglucosaminyltransferase (GPI-GnT) complex (4); ER ubiquitin ligase complex (5); signal recognition particle receptor complex (2); signal peptidase complex (6); oligosaccharyltransferase complex (20); procollagen-proline 4-dioxygenase complex (3); glucosidase II complex (2); endoplasmic reticulum Sec complex (2); Sec62/Sec63 complex (1); dolichyl-phosphate-mannose-protein mannosyltransferase complex (2); SREBP-SCAP-Insig complex (2); VCP-NPL4-UFD1 AAA ATPase complex (7); luminal surveillance complex (1); endoplasmic reticulum chaperone complex (6); Derlin-1-VIMP complex (1); Derlin-1 retrotranslocation complex (5); GPI-anchor transamidase complex (5); MHC class I peptide loading complex (6); TAP complex (1); GET complex (3); UDP-N-acetylglucosamine transferase complex (5); Tapasin-ERp57 complex (1); Dsl1/NZR complex (3); translocon complex (6); EMC complex (11); ryanodine receptor complex (2); glycosylphosphatidylinositol-mannosyltransferase I complex (1); IRE1-TRAF2-ASK1 complex (4); phospholamban complex (1)
